Organism: Homo sapiens
Source: CellMarker 2.0
Tissue: Blood vessel
Condition: normal

Marker genes (3):
- CXCR5 (C-X-C motif chemokine receptor 5): experiment (PMID 33538119)
- CCR6 (C-C motif chemokine receptor 6): experiment (PMID 33538119)
- CD4 (CD4 molecule): experiment (PMID 33538119)

Cell type: T helper 17(Th17) cell, Blood vessel
Cell Ontology: CL:0000899
Papers: Specific Follicular Helper T Cell Signature in Takayasu Arteritis. Arthritis & rheumatology (Hoboken, N.J.) 2021 (PMID 33538119)
